# HEXB

Organism: Homo sapiens
Source: miEAA, NPInter mature

microRNAs (27):
- hsa-miR-15a-3p
- hsa-miR-382-5p
- hsa-miR-345-5p
- hsa-miR-154-3p
- hsa-miR-324-3p
- hsa-miR-211-3p
- hsa-miR-934
- hsa-miR-219a-5p
- hsa-miR-136-3p
- hsa-miR-204-3p
- hsa-miR-3198
- hsa-miR-188-3p
- hsa-miR-4309
- hsa-miR-508-3p
- hsa-miR-6866-3p
- hsa-miR-489-3p
- hsa-miR-525-3p
- hsa-miR-3167
- hsa-miR-150-3p
- hsa-miR-1229-3p
- hsa-miR-520a-3p
- hsa-miR-409-5p
- hsa-miR-4782-5p
- hsa-miR-5590-3p
- hsa-miR-338-3p
- hsa-miR-142-3p
- hsa-miR-924
